Gene set: response to epidermal growth factor
Species: Homo sapiens
Database: Harmonizome dataset GO Biological Process Annotations 2023
Description: Any process that results in a change in state or activity of a cell or an organism (in terms of movement, secretion, enzyme production, gene expression, etc.) as a result of an epidermal growth factor stimulus. (Gene Ontology, GO_0070849)
Link: http://amigo.geneontology.org/amigo/term/GO_0070849
Set type: biological process
Association: gene-biological process associations from curated gene annotations
Measurement: association by literature curation

Genes (31):
- MAPK1 (mitogen-activated protein kinase 1)
- ZFP36L2 (ZFP36 like 2 zinc finger CCCH-type)
- PTPN11 (protein tyrosine phosphatase non-receptor type 11)
- EEF1A1 (eukaryotic translation elongation factor 1 alpha 1)
- CRIPTO (cripto, EGF-CFC family member)
- ZFP36 (ZFP36 zinc finger CCCH-type)
- MAPK3 (mitogen-activated protein kinase 3)
- ZPR1 (ZPR1 zinc finger)
- IQGAP1 (IQ motif containing GTPase activating protein 1)
- DUSP22 (dual specificity phosphatase 22)
- DUSP3 (dual specificity phosphatase 3)
- GAREM1 (GRB2 associated regulator of MAPK1 subtype 1)
- MED1 (mediator complex subunit 1)
- KNSTRN (kinetochore localized astrin (SPAG5) binding protein)
- DAB2IP (DAB2 interacting protein)
- ZFP36L1 (ZFP36 like 1 zinc finger CCCH-type)
- EGFR (epidermal growth factor receptor)
- SOX9 (SRY-box transcription factor 9)
- VIL1 (villin 1)
- PTPN12 (protein tyrosine phosphatase non-receptor type 12)
- PLCG1 (phospholipase C gamma 1)
- PDE8A (phosphodiesterase 8A)
- STAT5B (signal transducer and activator of transcription 5B)
- FOXC1 (forkhead box C1)
- INPP5K (inositol polyphosphate-5-phosphatase K)
- MARS1 (methionyl-tRNA synthetase 1)
- SYAP1 (synapse associated protein 1)
- PDPK1 (3-phosphoinositide dependent protein kinase 1)
- TPR (translocated promoter region, nuclear basket protein)
- ERBB2 (erb-b2 receptor tyrosine kinase 2)
- SNAI2 (snail family transcriptional repressor 2)
